Follicle-stimulating hormone receptor (FSHR)
Therapeutic Target Database, successful target

Gene: FSHR
Synonyms: LGR1; Follitropin receptor; FSH-R
Class: GPCR rhodopsin
Function: G protein-coupled receptor for follitropin, the follicle-stimulating hormone. Through cAMP production activates the downstream PI3K-AKT and ERK1/ERK2 signaling pathways.

Drugs by highest clinical status
Approved: Urofollitropin (binder); Menotropins (binder); Follitropin beta (binder)
Phase 1: Suramin (antagonist)
Investigative: Recombinant follicle stimulating hormone (modulator); PRX-111 (modulator); Long-acting FSH conjugate (modulator); FSHR NAM (modulator)
